Gene list: SK-MES-1
Species: Homo sapiens
Database: Harmonizome dataset Klijn et al., Nat. Biotechnol., 2015 Cell Line Gene Expression Profiles
Set type: cell line
Association: gene-cell line associations by differential expression of gene across cell lines
Measurement: gene expression by RNA-seq

High expression (558):
CHIC1, IKBKG, SYNJ2, SLC7A11-AS1, G6PD, TEX28, SLC7A11, F8, TLR6, BST1, EMD, SLC10A3, APOOL, ATP7A, IRAK1, ARL13A, PBDC1, PRKCA, HAT1, FAM3A, ELOVL6, CHMP6, DKC1, PLEKHG4, UGDH,
OCIAD1, CDIN1, ACD, FAM50A, UBL4A, SMIM15, OCIAD2, DYNC1I2, AFG2A, GPAT3, DNAJC24, RLIM, PRECSIT, BRCC3, VAMP7, RNF4, VBP1, ANTXR2, OTUB2, PSKH1, STARD3NL, ANPEP, TAFAZZIN, MECP2, CTBP1-DT,
MPP1, DISP1, NAA10, PHAF1, FTO, ADAT1, TRIM16L, MCFD2, CLVS1, ADGRA3, UNKL, FHOD1, LMAN2L, ZBTB41, ZNF319, STC2, TNPO1, ASPH, HPSE, CPOX, MAGT1, USP12, LOC100506870, JKAMP, LEPR,
RNF216, DOCK10, PTGR1, FTX, SPOCK1, FBXL13, TMLHE, EVI5, PKD2, CAPN2, GDI1, FN3KRP, FAM20B, LOC100131262, TRADD, TFPI, PLK2, EXOC1, MIER2, RSPRY1, PEX14, UPRT, FUT8-AS1, FAM43A, HPCAL1,
GSTM1, ABHD3, TBXAS1, METTL5, LRP8, SUSD1, TMEM164, USB1, DPY19L1, L3MBTL3, EIF3IP1, DCBLD1, RPTOR, RANBP6, PEAR1, DNASE1L1, ATP6AP1, LOC652276, UBE2E3, LOC100128105, ST3GAL2, ITGA2, MTCP1, NHERF2, ASB1,
GCLC, TSC22D1-AS1, SMAD3, LAGE3, FRYL, KLHL5, MUL1, B3GNT9, RASAL2, GINS3, PSMC5, POGLUT1, RHBDF2, C7orf25, SHISA4, LRRFIP1, CKLF, GALNT2, LRP12, IL6ST, MSL3B, TXK, TRAF1, ELF4, CKLF-CMTM1,
FLNA, FLJ42351, CLDND1, TNFRSF11A, CCDC47, RFC1, LRRC45, CMTM1, TSPAN7, TLK1, TAGLN2, CCZ1B, BZW1, ECE1, TIPARP-AS1, DGKD, POMGNT1, IGF2BP3, AMZ2, ZNF175, NOC4L, AFAP1-AS1, SETD9, CHTF8, CSF1,
ROR1, STAMBP, SLC16A14, TNIP2, UBASH3B, CCDC102A, DNAJB14, PITPNM2, SQSTM1, NID2, SLC9D1, PCDHB13, G3BP2, SYCE1L, NPHP3, ATP6V0D1, C1GALT1, PITRM1-AS1, LOC654342, NEK1, MAPK6, GRB10, SLC19A1, RPL10, GCLM,
FKBP14, MTF1, EPHB2, FUT8, JCAD, TNFRSF12A, VANGL1, C2CD2, CRISPLD2, CTBS, PLXNA1, VCF1, SATL1, AGFG1, CHPF2, CPEB2, TRMT2B, PLA2G15, GFPT2, NME7, CFAP20, PLEK2, SLC9A5, ENKUR, CHST14,
DAGLB, ZDHHC18, APBB2, WDR1, BAIAP2, NQO1, GPX8, UBR3, GLA, SRP72, GPC1, ERAP2, NBDY, EEPD1, SUN1, CDCP1, VPS4A, LRP5, PITRM1, ACOX3, LURAP1L, CYP1B1, CEP112, MORC4, CHM,
IFI27L2, NSDHL, CEP19, MAN2B2, KATNAL1, IQCK, TMEM127, TMEM131, GPX3, PSMD12, SLC20A1, CPTP, ANXA2P2, MED18, CMC4, PLPP2, PDP2, CIAO2B, BAIAP2-DT, MIR671, LAMB3, GCNT2, HJURP, HSD17B11, ANKMY2,
GNA12, LOC401010, CEP20, MR1, RAC1, SEMA7A, MAFK, ANK1, AMFR, TPK1, RPS6KA2, TIPARP, LRRIQ3, CD99L2, NAV1, SUSD5, PDPR, NUDCD3, CD109, PSD3, NIPAL1, CPM, CLMP, COL6A1, SEMA4F,
SLC9A6, ADAM8, PIGV, GALE, PANX2, GORASP2, TM4SF19, PSMD10, RGS20, HNRNPD, CRPPA, SSB, ME1, TRIM16, NCEH1, SLX1A, BLOC1S4, CFAP184, LITATS1, ABL2, ABCG2, MTHFD2L, PLPP6, APP, DDX60L,
SYTL4, SLAIN2, OSGIN1, IER5, CSNK1D, CRYZL1, GOLM2, CHD9, ARHGAP18, GINM1, THSD4, VAC14, LEPROT, LSM10, FBXO30, DVL1, ZBED11, ARHGAP5-AS1, IGFBP7, NMT2, TTC3P1, MRC2, LRRC8C, BBS9, HIF1A,
VMA21, EID1, TMEM106B, TMEM234, UTP3, KIAA0319L, FAH, ATP10D, WNT3, UNC50, SEL1L3, SNX12, MIR1244-2, IMMP1L, PKD1L2, CGAS, MIGA1, FTL, GAB3, AHR, AP2B1, SLC1A1, DHRS4L2, PSEN2, MBOAT7,
STBD1, COL6A2, LMNA, GPRC5B, TSPAN5, QTGAL, TM4SF19-DYNLT2B, RAI14, SLC12A4, DPH6-DT, STX18, LOC100507002, CREB3L1, NUDC, CACYBP, PRSS54, HIF1A-AS2, SH3PXD2B, SLC38A10, TGFB2, WFS1, FTO-IT1, SPATC1L, PHTF1, DNAAF8,
OPN3, RTL8C, HTT, CSGALNACT1, PRSS23, AP2A1, LAP3, PCNX2, EXOC6B, ZNF699, SNX25, IFFO2, PSME3IP1, FRK, FHL3, DNAH11, ANXA5, PLEKHA3, LDLR, HAS3, SLC39A10, RTL8A, TIMM17A, CATSPER1, MRFAP1,
SLC16A3, PLGRKT, ALDH1A3, RNF32-DT, CYB5R4, FAM193A, USO1, SKP1P2, JPX, GNB5, ADORA2B, ANGPTL4, TANGO6, MAP3K14, SPCS3, GNPDA2, SLC38A7, TNFRSF10A, DISC1, NBPF8, ELFN2, ETNK2, FAM47E-STBD1, SEPTIN7, FLJ41757,
DHX38, RTN4, TTC4, GBP3, SLC36A4, CISD2, SRXN1, PTPRJ, AKR1C3, CNOT1, RNPEPL1, TMEM208, SLC9B1, BLVRA, RIPK4, PGRMC2, WWP2, GLRX2, MANEA, DCK, ALDOA, SNIP1, UHMK1, WDR53, MYADM,
TNFSF12, JAK2, PANX1, ADGRE5, EFHD2, PCYT2, SDAD1, EPHA2, FBXL9P, SOD1, LUZP1, USP40, UBA6, S100A6, PRKACB, POLR2B, TTYH3, CYB5R2, GLG1, OSGIN2, TK2, CARD6, ZDHHC4, NPB, MAP3K20,
CASTOR1, DNAJB4, ALDH3B1, LPCAT2, SLC38A12, ARL2BP, PSMD1, INTS1, EHBP1L1, MROH7-TTC4, HDGFL3, C11orf68, LOC730257, ZNF185, CFAP263, BFSP1, CNIH3, B4GALT6, TPM3, EIF5B, ERICH6, IPO9, SEPTIN9, IARS2, EIF5A2,
SCARA3, DCAF17, DNAAF4-CCPG1, ADIPOR1, CEP43, HHIPL2, SLC5A2, COG4, TM4SF1, OSTC, PKM, WHAMMP3, FAM114A1, FSCN1, B3GALT6, SH3BGRL3, CMTM3, DCTD, LINC00310, SCRN3, NOP14-AS1, COX18, SLC30A7, CCPG1, ATG9A,
UBE2K, NDRG4, FIP1L1, OGFOD3, GAR1, RIPOR1, TALDO1, MPZL1

Low expression (929):
TTC21B, MRPL19, ACP1, STAC3, SNORA72, CTNNBL1, ATPAF2, SNORD54, SMARCC1, ITGB1BP2, LEAP2, LOC283038, KANK3, SIRT4, SNORD14A, ZNF740, SNORD36C, HSPA12B, MMP19, GYS1, SNORA68, TMEM18, IZUMO4, CYP2D6, SNORD14B,
WASH2P, DMTF1, SNORD4A, EIPR1, COL11A2, TMEM198B, CYP2D7, TNPO2, SNORD59A, TRMT13, RNF41, EPS8L1, SLC44A4, MIR4639, RXRB, LTB4R2, EIF2S3, CFAP70, GHRL, GRIN3A, RDH13, STPG3-AS1, MIR17HG, NBR2, CCDC122,
NF1, ADCY5, CLDN15, RPL15, TRMU, C8G, ADAM11, NPIPB11, ASIC3, TNFRSF13C, NDUFAF7, GCNT7, PSPC1, PPP6C, LOC653712, MIR647, BORCS7, PDRG1, TUBB1, SLC23A1, AGER, SRSF6, SELENOO, PAQR6, IP6K2,
H4C16, SNORD44, LOC100130357, PCBP2, LSM8, LOC100630923, GPT, NFATC2IP, TINCR, ZNF3, SNORD42B, TTC32, SHBG, CSAD, DNAJC9-AS1, MIR1914, KLHDC4, LIPE, GLI4, ALDOC, ZNF833P, MIR570HG, EPB41L4A-AS1, DCAF13P3, CSKMT,
ATF4, LTB4R, PRKRIP1, BCLAF3, ATP5F1B, HOXA-AS3, LINC01126, KIF28P, FLJ37035, KRIT1, MIR590, ITGB7, SMG1P5, GFPT1, LRSAM1, MCM7, ACAA1, CABIN1, LOC100287497, LOC100289561, SORT1, LOC728715, APOBEC3A, MSS51, HILPDA,
PTCD1, NFYB, MIR3934, NAPB, CRBN, HOXA5, DDAH2, SNORA4, TAS2R14, LOC100129534, SNORD2, NUDT16L1, CCNL1, LETMD1, ZDHHC11, MAD2L1BP, SNORD55, RBM39, UBAC2-AS1, BLTP3A, WHR1, LYRM4, TTYH1, NSUN5P2, FAM86FP,
ANP32A-IT1, ITIH4, DDX17, KCNQ4, EPC2, CCDC62, SUPT7L, SMPD3, SNORD42A, SNORD18A, CCDC154, LINC00852, SLC25A16, LOC644656, SNORA21, NFKBID, LOC100652894, C22orf39, RPL12, SNRPGP15, PRKAG1, RPL23A, NARF-IT1, FZD3, SNORD38B,
UBN2, TRIM17, LINC00539, SNORA17A, DOK3, TSPYL2, C2CD5, TMEM260, LINC01311, ZNF565, RGL4, DRC3, RIOK1, ZFAS1, RPL31, SNORD63, POLR3B, MRPS25, NR2C1, TIMM10B, ZGLP1, ZBED3, TSLIG2, SGSM3, SNORA8,
FNTA, TAS2R19, MIR548AA1, BNIPL, FAM219B, LSM14A, YEATS4, CLK4, CEP83, TRMO, NISCH, ESR2, ANKHD1-EIF4EBP3, RNASEH1, PILRB, FBXO24, ZMYND15, SPRYD4, MST1P2, SGK2, KLC4, ZNF425, DNAJC27, BUD31, COG5,
SNORD59B, ANKHD1, LOC100128908, STAG2, TSFM, ZDHHC6, SNORA32, BRAP, MROH6, ZNF394, LILRB3, BCL2L11, SNORD15A, LRRC37B, CYP3A7, GPCPD1, AMY2B, ARMH1, AMH, STK16, LOC100272217, NUDT3, GCFC2, GAS5, SNORA25,
SNHG29, WFIKKN1, FGD5, H2BC18, STAG3L3, CRLS1, SIRAL2, SNORD19B, FAM185A, TRAPPC12, APOBEC2, URM1, AVIL, LINC01431, UNC5B, FGF18, COLQ, PEX1, SNORD35B, UBXN4, LOC100653061, DNAJC27-AS1, ADAMTS13, PFDN5, UBE2E1,
TMEM80, SNORD56, ZBTB32, TIMM29, ZSCAN21, DELE1, MAMDC4, LACC1, SNORD15B, SUPV3L1, RSKR, PSPN, ATP5MF-PTCD1, FAM78A, SNORD32A, TSTD2, SNORD78, PNCK, CCNT2, LINC01144, MIR1307, SMG9, LMBR1L, RPL7L1, HERC2P10,
USP20, TCF7L1, ARID2, COL5A3, THUMPD3-AS1, KANSL2, RALGDS, DNAJB7, TOB2, MYLIP, LOC100287329, DNAH1, SNORA1, OGT, RTL10, ARMC10, LOC100505951, POLR2H, POLL, EOLA1, FLJ22184, SNHG7, LOC100128164, SNORA48, SNORD38A,
CYB5D1, SNORD12C, CSNK2B, HAP1, ERCC3, ABCD4, WSB1, SIMC1, PHF8, SLC16A4, IWS1, BIRC6, ADI1, ANKRD13A, KMT2E-AS1, BET1, SUZ12P1, TAS2R5, CATSPERZ, TAMALIN, MYSM1, RPS7, ZKSCAN1, SYNE4, IKZF5,
NANOS1, YJEFN3, SNORD110, ECSIT, SRSF5, CS, SNORA52, MIR93, CMTR1, OGA, GATD1, GBA2, ATP6V1F, RAB3GAP1, BAZ2A, LOC100132731, DACT3, CNPY2, SNORA71A, LUC7L2, LOC284837, STAG3, SNORD77, MIR4517, TBC1D23,
NCKIPSD, LOC100653137, MLLT10, DLK2, PI4KAP1, MYCL, GUSBP11, LINC01004, ING4, ANAPC7, LZTR1, SNORD52, PCMTD2, YTHDC2, AMOT, LINC01000, TP53, MORN1, ZNF800, VWCE, FAM156A, ERAL1, FAM32A, CDH23, DLEU2,
ITFG2, CRYBB2P1, TROAP, RBX1, HIRA, LOC100134368, RPL41, KRAS, SNORD36A, PPP1R3E, SNORA65, TCTA, ABITRAM, TSR2, ABHD17B, NDRG2, CORO6, STARD7, RPL13A, ING3, ZNF195, ZNG1B, LOC100289511, RPL26, RPL32P3,
PBX2, SNORA67, SIRT2, SPRN, DTNB, EDRF1, EOLA1-DT, MIR4721, LDB1, PIANP, NELFCD, PAN3, TAMM41, SCARNA16, LOC100507131, SNORD45B, ODF2, RINT1, SNHG1, CBLL1, LARGE1, CLASRP, CENPA, FAM53C, TP53TG5,
HINFP, PDAP1, STKLD1, PEX26, SNORD84, RALGAPB, POC1B, KRTCAP3, GLS2, CRNKL1, NAA35, CLEC4A, PRR22, POLR1C, FKBP5, SNORD36B, XPOT, SNORD49B, ILRUN, TMOD1, N4BP2L2-IT2, PTRHD1, INE1, MYNN, RFXANK,
CCDC97, NEIL1, TOP1, SNORD49A, RAPGEFL1, SNORA6, RPS6KL1, SECISBP2, TRAPPC2, NRIP2, SHMT2, MSH5, TAB3, C6orf136, DDX1, ZNF780A, ZNF335, FNBP4, PSMD6-AS2, ZNF343, PPIP5K1, TARBP2, GTF3C2, RNF39, SNRPD3,
WNK4, DXO, FAM87B, N4BP2L2, RFXAP, GAS5-AS1, ATF3, CFAP69, DLEU2L, TOMM70, GPANK1, ARHGAP44, NLK, EIF4EBP3, RPL7A, VWA8, TYW1B, ALOX12, LINC00938, UCK1, SCART1, ERCC6L2-AS1, RAD23B, ACTMAP, SNORD48,
WDR18, THBS4, CRELD1, C12orf76, MSH5-SAPCD1, ALKBH4, SMARCB1, PTDSS2, TUFM, ZRSR2, GAPVD1, LOC100506472, DYNLT2B, TMC6, SLC25A25-AS1, ZNF337, IFT52, CCT6A3P, VMO1, USF2, DNAI7, WRNIP1, SNORD139, CUX1, ZNF674-AS1,
LY6G5B, ENTR1, SNORD10, PHPT1, KDM6A, GTF2I, EIF3K, PYM1, MIR548D1, POLDIP3, FLJ38717, POU6F1, TSSK3, DNAJC2, BTAF1, WDR38, KHDRBS3, FARS2, COX6B1, SNORD62B, EIF4A2, SNORD5, MT-ND5, ZFP62, SYP,
EEF1AKMT2, MAPK14, SNORA44, ZNF566, HUWE1, PRPF39, CPT1B, PSMA3-AS1, LOC100294145, FAM193B, CNOT2, LOC100132272, PVRIG, PRSS27, POLR1H, LOC220729, MMP25, BCDIN3D, FAM133B, SS18L1, ZNF253, KLHDC2, H2BC8, KMT5C, TAGLN,
DAXX, CALCOCO1, MTG1, CCER2, LYG2, RRAGD, SRPK2, ASPRV1, MOAP1, LOC100130950, IPPK, MIR4453HG, GRHL1, CTDSP1, RPS19, SMC5, ATP5MF, MED22, CNBD2, PSAT1, SLC26A5, ZNF440, SLC7A5P2, CRY1, LOC100506114,
TOR2A, TRMT2A, C14orf93, ETFRF1, VAMP1, SLIT1, ASNS, OTUD5, APBB3, IFT172, RPL32, TXNRD1, ZSCAN25, TMEM254-AS1, HNRNPA1, SNORD43, MKRN1, SCARNA12, PHF5A, RABGGTA, SARS2, SLC25A3, TRAF4, MDM4, NOL8,
FRAT2, COX14, LINC00663, SNORD47, ADM5, ST7-OT4, SH3YL1, TOX4, LOC389906, MAPT, GHRLOS, PPP2R3C, AGBL3, TRIM41, SMARCD1, DPH7, BAG1, EIF2B4, GTPBP10, DEF6, APOBEC3B, SCAF4, TARBP1, SNORD20, RPS28,
C20orf204, LOC100288162, GORASP1, LOC100335030, AP4M1, LRRC75A, ATAD2B, MYH10, FCER1G, NOXRED1, ANKRD36C, ZNF33A, SAMD1, RPS13, ATP6V1G2-DDX39B, DDX11-AS1, LOC90834, BNIP1, ZHX3, SNORA63, KMT2E, LRRC37BP1, MAPK8, LOC642361, RAB24,
CYTH2, DDX39B, LINC01089, ERP44, UQCR10, ZNF589, MTMR2, PMPCB, SBK1, LOC100130705, LENG9, CSTF1, PLA2G6, RNF123, SNORD57, METTL2B, HAUS5, MBTD1, LOC100508782, HIGD2A, LOC100294341, RPL27A, GPD1, ABCA3, SNORD30,
GEMIN7, WDR83, CYC1, THEM6, ATF1, SNORD83A, VTN, ZC3H8, BRD1, GMPR2, HP11026, PABPC1L, AGK, SCARNA2, RNASEH1-DT, SNORD74, NUDT19, SP1, NACA, TTN-AS1, CYSTM1, SNORA7A, SDHAF3, AARS2, MZT2A,
ZBTB39, SOAT2, JPH3, H2BC13, KCNQ1OT1, ZFX, ASRGL1, RPS23, PMS2P1, MRPS9, HNRNPA1P10, SNORD35A, ZC3H10, FDX2, UPK3BL1, PREB, HDIP1, SNORA16A, MRPS5, ACAD11, BRAF, CACHD1, STMP1, RPSA, FOXH1,
PUM2, KYAT1, APTX, TNNC1, EFCAB5, TRIM13, SAXO6, ACTA1, R3HDM2, DMAC2, SNX30, ZNF251, RPL10A, THUMPD2, SNORD31, SNORD29, ZNF789, SLC25A28, SUZ12, POLR2J3, KDM3B, RBM48, ENDOG, CATSPERQ, RPL18,
SMIM8, MKLN1, FBXL19-AS1, ZNF385A, SREBF1, SH2B1, ORC4, ALDH1L2, CES3, KIF27, PUS7, PPP1CB, ASIC1, ARPC5L, NSMCE4A, C17orf75, CFAP61, UBR2, AMMECR1L, PMS2P2, PCBD2, NOXO1, GPR179, LINC00342, EGFL8,
LOC150776, TNPO3, ZKSCAN5, TRIM66, ZNF133, XPO6, RALGPS1, CTU1, CACNA1I, SLC9A3, SNORA61, REXO4, HCG18, FBH1, TNKS2, CFAP57, NOS3, KDM5C, SNHG3, NDUFB1, SARNP, PXYLP1, SCAF11, COL2A1, PTAFR,
AUH, CASD1, DMAC2L, SH3GLB2, ZMYND8, LHX4, JMY, NDUFA5, ATG4B, FBXO9, RIBC1, ANKRD10-IT1, ZNF317, SCAMP1-AS1, ZNF431, FBXW2, LYRM9, PDHA1, PILRA, TBC1D15, USP49, CPSF4, PFDN4, MRI1, CELSR2,
PANK3, SNHG12, STAB2, TIAL1, SNX2, NT5DC3, GRAMD4, OSER1, LOC284009, SURF2, SNORA9, ASB8, LOC646021, SNHG15, GTF3C2-AS1, KIZ, SNORA62, TMEM86A, LRRC24, PCK2, MST1, CNOT4, INTS9, LOC100507217, MRPS18B,
ZNF510, LOC148709, CTR9, SLC16A6, ATP5MK, H2AC6, ACIN1, INAFM1, SNORD79, MYO1G, WDSUB1, PHB2, LOC100506486, ADAMTS4, SNORD45A, MSH4, TRPV1, TGFBRAP1, PIPOX, RAB30-DT, MIR4453, RPS21, ZNF114, HLA-DMA, POLR2J2,
LOC100506596, ARF5, TMCO6, PRDX3
